# MB-1

Organism: Homo sapiens
Source: Enrichr library DepMap CRISPR GeneDependency CellLines 2023
Set type: genes whose CRISPR knockout reduces the fitness of a cancer cell line
Resource: https://depmap.org/

Genes (229):
ACVR1B, ADAM11, ADH5, ADSS2, AGAP9, AHCYL1, AK2, ANKRD11, APH1A, ARHGAP11A, ARHGEF7, ASCC3, ASPM, ATP23, ATXN10, ATXN7L3, BAP1, BCAR1, BECN1, BET1, BIRC6, BRCA2, BSG, C1orf162, C3orf38,
C9orf78, CAND1, CCDC12, CCDC144A, CCDC78, CDC25B, CDC42EP2, CDK5RAP3, CHMP1A, CHTF18, CHTF8, CIAO2A, CIRSR, CIT, CNOT2, CPAMD8, CREBBP, CSDE1, CSH2, CTAGE9, CXCL1, DDN, DMRTC2, DPM3, DPY19L2,
EDC4, EFR3A, EIF5B, ELMO2, ELOF1, ENO1, EPG5, EPOP, EXOC8, EXTL2, FAM229A, FAM89B, FBLIM1, FBXL6, FERMT2, FOSL1, FOXM1, FOXO3, FOXO3B, FPGS, FUBP1, GJA3, GMNN, GOLGA6L6, GOLGA8M,
GOLGA8R, GON4L, GPAT2, GPATCH1, GPI, GRN, GZMH, HAP1, HCFC1R1, HECTD1, HJV, HK1, HK2, HNRNPR, IGLON5, ILK, IMPDH2, INHBE, ISCA1, ITGAV, ITGB5, KCTD10, KGD4, KHSRP, KIF14,
KLHL11, KMT5B, KRABD5, KRAS, KRTAP5-3, LCMT1, LENG1, LENG8, LGALS9, LIAS, LIN37, LIN54, LRRC37A3, LRRC37B, LST1, MAEA, MAP1LC3B, MBTPS2, MED7, MEX3A, MIX23, MKI67, MRPS27, MSL1, MT1G,
MT2A, NAA35, NDE1, NFE2L3, NFKBIE, NFYA, NPEPPS, NSMCE2, NUP58, OLFML3, OR1E2, OR4C46, OR4K1, OR6C6, PC, PDCL, PFKP, PGP, PGPEP1, PIK3R4, PKN2, PLAAT5, PLEKHN1, PMM2, PNISR,
POLR3D, PPP6R3, PRRC2A, PSMF1, PTK2, PXN, RANBP1, RBM10, RBM15, RCOR2, RELA, REV3L, RFC1, RGPD4, RHPN1, RITA1, RMND5A, RNF168, RNF31, RPL41, RUNX2, SCG5, SCYL1, SDHAF2, SEPHS2,
SHLD2, SLC16A3, SLC25A38, SLC25A5, SLC2A1, SLC39A10, SLC3A2, SLC4A7, SLC7A5, SMARCA2, SPAG5, SPATA31A7, SPMAP1, SSBP3, STAMBP, STUB1, SUGP2, TEFM, TKT, TLN1, TMX2, TNNT2, TNPO1, TOX4, TRAF2,
TRIM28, TRIR, TROAP, TSC2, UBA5, UBA6, UBE2H, UBE2V1, UBE2Z, UBE4B, UBIAD1, UFC1, UFM1, USE1, VDAC2, VPS16, VPS37C, VPS4B, VPS54, VTI1B, WDR26, WDR48, WWTR1, YAP1, ZC3H13,
ZNF273, ZNF730, ZNF91, ZRANB2
